# Lid lag on downgaze

Organism: Homo sapiens
Source: Human Phenotype Ontology gene annotations

Delayed descent of the upper eyelid on downgaze. Also described by some authors as von Graefe sign.

Genes with this phenotype in their diseases (1):
- CLCN1 (chloride voltage-gated channel 1): myotonia congenita, autosomal dominant (OMIM:160800, 1/9); myotonia congenita, autosomal recessive (OMIM:255700, 7/27)

Identifier: HP:0025605
Synonyms: Eyelid lag; Lid lag
Parent terms: is a Abnormal eyelid movement
